# autosomal recessive spinocerebellar ataxia 2

Organism: Xenopus tropicalis
Source: Alliance of Genome Resources disease annotations
Evidence codes: IEA electronic annotation

An autosomal recessive cerebellar ataxia that is characterized by juvenile onset of progressive cerebellar ataxia, axonal sensorimotor peripheral neuropathy, and increased serum alpha-fetoprotein, and has material basis in homozygous or compound heterozygous mutation in the senataxin gene on chromosome 9q34.

Associated genes (1):
- pmpca (peptidase (mitochondrial processing) alpha): implicated via orthology, IEA based on PMPCA (Hsa)

Identifier: DOID:0080061
Synonyms: Cerebellar Hypoplasia, Nonprogressive Norman Type; Cerebelloparenchymal Disorder III; congenital cerebellar granular cell hypoplasia and mental retardation; CPD3; CPD III; PMPCA-RELATED CONDITION
Parent terms: is a autosomal recessive cerebellar ataxia; is a primary cerebellar degeneration
